Gene list: SNRPG
Species: Homo sapiens
Database: Enrichr library BioPlex 2017
Set type: proteins that physically interact with the named protein or belong to its complex
Resource: http://bioplex.hms.harvard.edu/

Genes (80):
SNRPB PRPF4 RNPC3 TXNL4A SNW1 ZGPAT DDX20 SNRPN SNRPF AQR SNRPC SNRNP48 WDR83 SF3B4 SF3B6 RBM22 TGS1 GEMIN4 PRPF6 SMN2 PDCD7 SYF2 CCDC12 SF3A3 DDX23
HTATSF1 GEMIN2 CWF19L2 DHX35 SF3B2 PAXBP1 AKAP7 SNRPA1 SNRPB2 CMTR2 CDC40 SART3 GPATCH1 ESS2 PRKRIP1 RBM42 SF3B1 SNRPD2 TOE1 CLNS1A XAB2 GEMIN6 SNRPD1 ZRSR2 GPATCH11
EFTUD2 LSM11 ISY1 CENATAC SLC4A1AP SNRNP200 TFIP11 CD2BP2 CRNKL1 PRPF31 SNRNP70 TUT1 PRPF3 GEMIN8 SNRPE SNRNP35 TSSC4 ZMAT5 SNRNP27 SART1 MEPCE GEMIN5 SF3A1 SNRPD3 PRPF8
SNRPA RSRC1 PPIE TOP1 LSM10
